Organism: Rattus norvegicus
Source: Gene Ontology annotations
Aspect: biological process
Evidence codes: IBA biological aspect of ancestor; ISO sequence orthology

Genes annotated directly (4):
- Igf1 (insulin-like growth factor 1): acts upstream of or within, ISO
- Llgl1: involved in, IBA
- Llgl2: involved in, ISO
- Tek (TEK receptor tyrosine kinase): involved in, ISO

Further genes annotated to more specific terms (22):
Gata3, Rap1b, Kif20b, Kank1, Rictor, Cfl1, Krit1, Cdh5, Abl1, Arfgef1, Rack1, Rufy3, Cyrib, Plekhg3, Wdpcp, Abl2, Gsn, Shtn1, Dock8, Flot2, Ripor2, Kif3a

GO term: regulation of establishment or maintenance of cell polarity
Any process that modulates the frequency, rate or extent of the specification, formation or maintenance of anisotropic intracellular organization or cell growth patterns.
Identifier: GO:0032878
Parent terms: is a regulation of cellular process
Regulates: regulates establishment or maintenance of cell polarity
Child terms with annotated genes: regulation of establishment of cell polarity (21); regulation of establishment or maintenance of cell polarity regulating cell shape (2)
